Organism: Homo sapiens
Source: Enrichr library ARCHS4 TFs Coexp
Set type: genes whose expression correlates most with the named gene across public RNA-seq samples
Resource: http://amp.pharm.mssm.edu/archs4

Genes (299):
PRPF8 NUP188 POM121 SND1 TRMT2A FAR2P4 CDC45 TEX261 SLC4A2 HNRNPAB HOXD9 FOXC1 CDCA5 ADAMTS14 MRPL37 TICRR MYBL2 ICAM5 COCH ZNF664 EXO1 GANAB HOXB7 IRS4 ACIN1
CCNA2 ORC1 SMC1A HOXD11 NKX2-4 CPED1 TAF15 ENTR1 MDC1 VWDE CRKL KLHL17 EPRS1 SAPCD2 GABRE HIRA HOXD10 PKN3 POLE DUS1L DSCR4 ZNF503 ANP32A HDAC1 XPO5
MEIOB SZRD1 CSNK1E CDT1 UBA1 PBX2 SRCAP PES1 SESN2 ALDH1A2 SLC6A8 SENP3 HOXC9 RPL23AP42 HK1 CBS MNX1 MCM2 AP2B1 RAC3 ISL2 LMNB2 MARCKSL1 RHAG HOXB4
WASH5P DLX4 RECQL4 GS1-600G8.4 SSRP1 GAGE1 RUMY3 HOXC6 HOXC8 SAGE1 HOXD3 NCAPD2 PAX2 MAZ DHFR YARS1 TRAP1 HOXC5 HBE1 GCN1 SF3B3 PRRC2B ZNF777 GOLGA2P7 CIZ1
NOP14 KIF2C HOXA11 REPIN1 EEF2 TTLL12 ZNF598 RPL23AP47 PSMD3 AC104131.1 BCOR HNRNPA3 DAZAP1 PA2G4 RNF40 TAOK2 STIP1 HCFC1 KCNH2 CDH24 KHDRBS1 UBAC1 MAGEC2 RANBP1 STRN4
SRRT PTBP1 SF3A2 HOXD4 BCORL1 PPIL2 HOXA5 MYBBP1A YDJC ZNF282 EIF2AK1 UBQLN4 ILF3 KHSRP SCAF4 HOXB3 TPX2 H2AX KPNB1 SF3B2 UBE2S DNM2 DDX39B PRAME NMU
SYMPK OR51B5 GSK3A PYCR2 SETD1A SMG5 NUP205 CKAP5 SNRPA HNRNPL PPP5C CS XKR3 RP6-24A23.6 RCC2 ADAMTSL4 VARS1 UBAP2L NEMP1 IPO7 HOXA4 GAGE2A HDGF CDK16 TMUB1
ZKSCAN8 FBXL19 SRRM2 PYCR1 POLD1 CHD4 PI4KAP2 ASNS ALYREF TOMM20 CHERP HIC2 SERBP1 UBE2M U2AF2 SNRNP200 NCAPG2 BRD2 CNOT1 CARM1 PARP1 GTPBP2 ABCB10P4 SSX3 NUP153
LBX1 TRIM28 ANP32B GPRIN1 KDM5C SLC39A7 PHF19 AC009336.19 INCENP UBR4 IQGAP3 UBA2 KMT5A LDB1 HOXB6 HOXD13 ZNF768 SLC6A5 RHOXF2 NSD2 EIF3B YBX1 SSX1 RPS17 ZNF703
MCM7 GART POM121C MCM4 VENTXP3 MAGEB1 RCC1 SRPK1 SOD1P3 LARP1 ATF4 TCOF1 SMARCD1 WIZ MED15 CDC25A HOXC4 MTA1 MTA2 MAPK1 LMNB1 RPL4 RABL6 EMD PRRC2A
SPEN NBPF4 ANKS6 CT55 UBTF ZBTB12 FAM178B MDH2 PICALM RPS2 SLC7A1 DDX21 NCR3LG1 OR51B4 SEPTIN8 GAGE2E KIFC1 TOP3B CEP85 HOXB2 SLC1A5 PIM1 NONO ATXN2L CNOT3
IRAK1 HNRNPUL1 CYP2F2P HOXA10 EEF1G AARS1 AK2 NET1 PRPF19 SMPD4 PKLR SF3A1 ESPL1 ATAD3A CPSF7 HOXB5 DSCR8 FOXK2 BAG6 CTCFL GRIN2D NOC2L ABL1 NUP214

Gene set: HOXB9 human tf ARCHS4 coexpression
